RUNX1 22412390 CHIPSEQ EML MOUSE
Mus musculus (genes given as human orthologs), ChEA3, literature ChIP-seq library

Content: genes bound by the factor in one published ChIP-seq study

Putative targets (1471):
PKD2L1, ZFP91-CNTF, RASAL2, MFNG, FBXW4, FBL, IKZF4, ANG, MIR21, EXOC3L1, ING5, BAIAP2, RGS10, MAPK8, CLIP1, ITPK1, MIR219A2, TMEM164, ELL, FXR2, TRIM16, MYADM, SLC66A3, TPM4, STMN3,
RTEL1, RFXAP, GRB2, TMEM270, DUSP3, TXNL4B, NDUFAF3, ID3, CYB561D1, ITGB1BP1, GSC2, PURB, NFS1, DVL3, TIPE2, TSPAN31, GTPBP4, CD7, HSPA12B, NIT1, TEX9, QRFP, TSC22D1, TSLIG3C, DVL2,
MIR15B, PATL1, RANBP6, ZNRD2, OXR1, IFT27, GOLPH3, PLXNC1, WDR70, POLR2I, TCF7, SOWAHA, FRY, NUP50, ARHGEF11, PRRG4, MMP9, ARHGAP45, ELMOD2, ZSCAN2, HSP90AA1, RORC, FAM13B, NEK8, IL10RA,
NAA38, MTFR1L, MYL10, ACOT13, MEN1, HSPA4, DDX42, POMT2, AKT2, USP39, TRIM8, ALKBH3, UBE2D2, SARAF, ZDHHC22, FXYD4, KRTAP5-2, LIMD2, PRG3, BZW1, ADRA2B, NFATC2IP, STMN1, RALGDS, RPUSD4,
IER2, MSH5, NSFL1C, HMGA1, GALNS, TAF5L, SCRN2, SLC44A2, TXNDC9, CLK3, SLC31A2, CITED2, PSEN1, CCNI, NCOA4, FMNL3, TLCD1, NAA20, ARFGEF2, FCRL1, SNTB2, EZH1, MTHFR, NIPA2, SH3BP5,
NLRP6, PPIH, ESPN, SGSM2, QRICH2, LENG8, ELOVL6, WDSUB1, SEZ6, TIPARP, HOPX, NPM1, TRH, BBC3, FBRS, B4GALNT4, FANCG, RELT, NDUFS7, IRGC, HGS, GADD45B, IL6ST, PLEKHO2, CXCL9,
SRPK2, RIC8B, SLC36A1, LRRC61, TMEM65, BID, ARHGAP17, SAMD1, H2AC13, NECAP1, MCM7, GALR3, MIRLET7I, COPZ1, HNRNPA1, HYOU1, RNASE4, CDYL, GEMIN7, FAM168B, HNRNPK, GET3, SNHG10, ZNHIT3, CDR2,
SUN3, ITPKC, CRY1, DNAJB6, RIOX2, MIR339, FGD6, ASAP2, ADAM1B, GPX4, CSNK2B, GLI1, SNX30, SLC39A10, GNPAT, RAB5C, LRRC63, FBXW10, TIPRL, FNIP1, BCDIN3D, RETREG1, JUNB, YES1, GNB3,
IRF7, IFNAR2, NKAP, ZBTB10, RUMY1, FRAT2, KLHL17, SRGAP2, CKAP4, NRBP1, NMUR1, MED22, GPATCH8, MIR140, SLC9A5, SYNGR1, TUG1, IDS, VOPP1, HAPLN2, ID2, LIME1, VRK3, MT1A, REV3L,
TCTA, VANGL1, SUMF1, FNIP2, FAP, GATB, KCTD13, BET1L, SLC12A9, BEND6, FIP1L1, MTERF1, LAPTM4A, NIPSNAP1, MGAT5, SPP1, SIRT5, CDC42SE1, MCRIP1, TPPP3, MPZL2, NCAN, SASH1, NEDD4, LCN10,
HES1, NSMAF, REXO2, RAPH1, TDP2, DIABLO, VPS4B, TST, DLGAP2, VEZT, NTNG2, ANKRD46, KDM2B, ANKRD40, FYB1, SNRNP25, EIF4ENIF1, ARL6IP4, SLC26A9, SCARNA10, RHOG, FGF6, POGLUT1, CIAO2A, URB2,
RTN4, APOE, S100A11, FITM2, SLC7A7, RBBP9, ACOT7, HNRNPU, SLC8A2, CYTH4, MRGPRE, RNF139, TLE1, GHDC, RGP1, UFSP1, CD69, TRAF3IP2, NADK, VEGFC, CCAR1, GPAT2, PRKCH, KCTD12, SLC25A39,
AFTPH, PRKCA, SCCPDH, CPA3, LYST, ERAP1, TMEM183A, NAP1L4, PHYHD1, RDH5, ENDOG, PGLS, SDF4, TNFRSF11B, ARID5A, AHSA2P, LCP1, TRIM44, LARP1B, ZGPAT, MIDN, C2CD2, ZHX1, CDK9, WDR5,
ITGB2, SUMO2, CCDC148, ABHD4, SLC4A1AP, KCTD1, ELK4, LRRC8D, AGRP, HMG20B, RBM39, TMEM205, TMEM119, WDR93, RIPK1, PPP3CB, ATP5MC1, GPR37L1, RNU7-1, TTLL6, TMEM151A, IFT46, ERCC3, TBC1D16, C5AR2,
SH2B2, CLEC11A, SH3BP2, YLPM1, PGRMC1, CSAD, MOAP1, MRTFB, CHAC1, ARHGEF7, MYO1A, SLC19A1, PHF20L1, ADAT1, PTP4A2, OPA3, LRRC8B, SLC2A6, SNAI3, CHID1, LGR5, CSNK1D, RPS27, ANXA6, RPTOR,
GPR68, MIR744, WDFY1, GSE1, TFEB, ATG4D, TRIM17, SUMO1, ABCC5, GALE, PLEKHB1, PAG1, YPEL3, PDE10A, REP15, PARVG, KMT5B, ELF3, PIP5K1A, F2RL3, MSL3, CDADC1, RNF169, DOLK, DEK,
H2BC8, METRNL, RPL26, PLEKHO1, MFGE8, AEBP1, PIK3CB, SLC52A1, BTAF1, FAM131A, TM6SF1, NUP188, VPS16, HOXB4, CD300A, IDH1, TMEM50A, SCARF1, WDR82, IP6K2, PIAS4, CDK13, CRLF1, PLEKHH3, ITGA1,
B4GALNT2, UBALD1, BORCS5, SLC15A3, RGS18, STAT5A, IRF9, LAG3, HAP1, CD276, GRSF1, WDR41, DHRS9, DBT, MICU2, MAP2K5, SSBP3, SSB, CRELD2, CDCA7, LETM1, CD300LF, GPSM1, USP15, INSIG2,
MCOLN2, TSPAN1, DIPK1A, DDX3X, DACH1, TIMP3, GATAD1, UBE2H, PPIP5K1, UBA52, FN3K, PCBP2, HMGCS2, CCND3, GALK1, CCDC159, PLOD1, UNC93B1, GRAP, AEN, ITPRIPL1, S100A6, BTBD19, EXOSC2, TAX1BP1,
CDC42BPB, P2RX2, PTGS2, TOMM70, DPH2, SRSF11, VPS39, MUC5B, SELPLG, PFDN2, LAGE3, UNG, LBX1, MT4, OVOL2, TMEM178A, HAUS8, RSBN1L, RRAS2, SEC24B, GCLC, SAR1B, MYL11, ENGASE, OSCP1,
IL17RC, FBXW5, SLC16A10, DUSP1, TEX10, PRR3, RAB3IL1, RBPJL, ARID5B, COG3, LOXHD1, RAB40B, OSGIN2, AMER2, FAM161A, SEM1, PALM3, SLC34A1, SMARCA4, RARA, GSTM1, OCEL1, NPRL3, NPR1, TIRAP,
S100Z, CD300LG, PIGT, PIAS2, TMEM82, RMND5A, CKMT1A, SH3BGRL3, SLK, SLC25A18, MAFK, C3AR1, DCUN1D4, AQP11, MTO1, SEMA4D, RMI1, UPP1, CD48, KRABD3, SMARCC2, CCDC40, ZFP91, PROX2, TBK1,
ARID3A, CARMIL2, ALG3, HMGN2, SNORA26, SIVA1, TMPRSS9, CASP6, E2F8, ZHX2, CTSE, SHISA5, SUSD3, TAF8, H2BC14, DHX9, GNAS, PGAP6, ZBTB8A, FAM169A, KISS1, ANKMY1, SUPT4H1, IDE, NFATC4,
PPP2R2D, VAV2, TMUB2, RPS15, NAF1, VHL, SNORD99, SLC38A8, RAD23A, B3GLCT, GTF2F2, KIF3B, WAS, POU2F2, SFT2D2, HRH4, RARS1, DCLK2, CAGE1, RABIF, ARHGEF17, RPS27L, PA2G4, CINP, VAV3,
TGM1, GNA11, ACTR2, WIPI2, FAM32A, TMEM86B, TMEM184A, PIAS1, MED31, BPTF, EVI2B, STARD4, KIF7, DENND5A, POLR2L, PPT2, GBA2, SLC22A5, CHDH, MLLT11, LY9, BCO1, FHIP1B, TTBK2, PIKFYVE,
FABP4, WTAP, SLC38A12, LMF2, ARHGAP30, DPAGT1, ILKAP, SH3TC1, PWP2, SOS2, C12orf57, FADD, CCDC6, TBC1D13, MIR16-2, CBLL1, MTTP, ALDOA, TSPAN33, HASPIN, HIPK1, EFHD1, SOCS3, KIF13B, APOL6,
KIDINS220, PPP6R2, HCST, AADAT, TUBA1C, NARS2, HCFC2, RNF39, EPC1, SEC22C, CNKSR3, TSPYL3, LYPD4, ITPR2, CPSF3, TBCEL, HFE, H3C7, SUPT7L, ANXA9, CHIC2, ADCK5, OTUD5, UBE2L3, AGK,
ZNRF1, DRGX, RRBP1, LGALS3, DOCK11, MRPS30, PPP1R13B, RIMBP3, SOX17, MATR3, ARPC5L, IL17A, INSIG1, RAP1B, MIRLET7B, OAS2, TLK2, NCOA5, EMC8, RELL1, LRRC2, RNLS, NCOA7, WDR45B, UBXN10,
CD68, DIP2A, FRAT1, RAB9A, TMEM59L, GATAD2A, CDC14B, GPANK1, KLF11, NKAIN3, AGAP2, FBXL3, HMGCL, ADIPOR1, COQ8B, CCDC62, MEX3D, DHDH, SMAD2, RSPH1, TMOD3, UBA3, BAX, GANC, ERBIN,
NOL12, NOL9, ADAM11, ADGRG1, SYPL1, HAAO, GNG5, ARL4C, DOP1B, C8G, TWSG1, RHOQ, EFL1, GRAMD1B, POLD2, BPHL, MOB3A, GNG7, EXD2, THSD1, CNOT6, NLRP3, CTF1, LRRC24, RUNX1,
VAMP8, TMEM62, IL23A, YIPF6, TSPAN4, SLC46A3, POMP, PLA2G4C, NUP153, ART3, WDR59, SAMHD1, RIGI, TOR1AIP2, H2AC4, ABCA7, LAMP1, RAB27B, UBAC1, CNPY3, ADNP2, TMEM59, SASS6, ENTR1, SLC41A3,
SPN, ALPK3, LGALS2, CTSL, SLC36A2, PLXND1, DCAF10, PIGS, HOMEZ, ELF4, CDK2AP1, SERPING1, ACKR3, SEC62, ATP5F1D, GOLGA5, OSBPL3, DOCK8, LRRC56, DTYMK, CERS2, RCSD1, SRBD1, MDM4, GSDMD,
FAM193A, SRRT, SLC68A1, LIPT2, HCCS, TMED9, ME2, SIRT4, THRSP, GATA2, PSMA3, FOXB2, IL18R1, OCIAD1, HNRNPDL, CALHM6, IRF2BP2, HSPBAP1, ADGRE5, ARFRP1, CREB3, MS4A10, CCDC117, GNAZ, OTUD7B,
ARRDC2, ATG16L1, SAXO2, SAMM50, THG1L, ST8SIA2, E2F7, CDCP2, GPBP1, ADAMTSL2, H2AC25, TOMM22, ATP6V1H, PSKH1, MAP3K8, TSPAN2, PHLDA1, TFDP1, CD151, F8A1, SPAG16, UBE2Q1, MIR10A, GFM2, MED4,
MYL6, CBARP, KPNB1, TMEM158, NLK, STARD3, C4A, ARHGEF18, PNMA1, FBF1, PTAFR, ALKBH8, CHRNA9, MRAP, CASKIN2, CBY1, NF2, ATPAF1, LIMS1, METAP1, FOXN2, LTB4R, TTC38, GP1BB, DEAF1,
LAMP2, AMDHD1, MAP1LC3B, NFE2, CPNE2, TES, RPL35, ANKRD35, JOSD2, BCL3, KIN, BTBD9, MED16, IL18RAP, NDST2, CYFIP2, FANCA, TRAFD1, CCDC112, CLK1, STAG3, ZC3H7A, TRIM36, S1PR3, CASS4,
B3GAT3, PRR5, PRSS21, SLC38A1, CSDC2, DNAJC11, PRKAA1, ELANE, SEMA3G, RECQL, BTG2, DENND2D, XKR8, GKN2, HMGN1, OPTN, MIR1306, ALYREF, TRAPPC6B, TECPR2, GLIPR1, IKBKG, ACVR2B, ELP2, MAP3K1,
SGK3, TMEM214, AP3S1, LCN9, DERL3, DYNLL1, ACAP1, LAMA3, GTPBP3, CNN2, RGS12, PSME4, SETDB1, ATG2B, UHMK1, CNTNAP1, NPM3, RINL, RIOK3, ECE2, SLC25A33, BLOC1S5, FKBP2, SUPT5H, CASP8AP2,
CD63, ARL16, CCR2, CPT1A, SLC13A2, UBE4B, CUEDC1, PRKD2, GP1BA, SLC2A1, ATP6V1E1, POGZ, SLC41A1, THUMPD3, SLC2A5, SIRT3, CCDC134, TPM1, NINJ1, DNAJC9, PRRT2, AMDHD2, DRC8, PTPN2, PYGO1,
TAF13, CD72, FANCM, CREB3L3, PPP1R13L, PARD6G, ATG12, CLCN5, TMC8, SSH2, CD37, RSAD2, LYPD5, RAB34, ZFPM2, EIF5A, CHUK, SMARCA5, MED12, CLK4, NOTCH2, H2AC12, SNORA5C, REEP5, OTULINL,
CEP135, CDK14, EVI2A, IL13, TMED7, PHYKPL, PICK1, RBBP4, AOC3, IAH1, CCDC59, H2AC20, RBMS1, SCGB1C1, PSMC1, DAZL, FGF8, ARAP3, TBATA, PDGFRB, POPDC3, PSMD11, ANKS3, IZUMO4, AOAH,
CBX1, ARSG, SREBF1, DTNB, MAP3K6, RCVRN, CLEC12A, EXOC4, PPP2R5A, GNAS-AS1, HACD4, SLC34A3, SPACA3, LIN7B, ALDH2, FBXO34, SLC4A11, ITPR1, MIR182, PSIP1, KLHL15, SSR2, PTPRF, PRPF3, ACOT11,
S100A5, NRG4, GPD1L, MLLT6, CNTRL, HNRNPL, NAB1, PLEC, HP1BP3, TMPRSS7, MTG1, GNL1, SAPCD1, TTK, LRRC8C, TOR1A, B3GNT2, RIPOR2, SHKBP1, TSPOAP1, FA2H, E2F4, PEX11A, PDGFA, PAM,
GTF2A1, PADI2, MTPN, CNNM2, CORO6, RRN3, NTN5, TSPYL4, POU6F1, NOCT, GP9, ACER3, SNX10, SH3BP1, LRRC25, CCNY, RNF19A, PPIF, NAPSA, VPS45, INPP5E, DNMBP, MLXIP, ABLIM1, KCNA3,
EVL, PECAM1, P2RY14, SELENOM, LBR, SLC35E4, SLC5A3, ADARB1, ENTREP3, PAPLN, PHTF2, HOOK3, PRSS42P, METTL1, B4GALT7, VCL, BGLAP, SLC35C1, REM1, EXOC1, NR2C2AP, FBXO6, DDX50, MTMR14, EMD,
CYP11B2, ARMC10, ADGRG5, DNAJB14, LGALS1, DUSP28, GPD2, MYC, FDXR, FYTTD1, TNS3, KDM1A, KLF6, CDC14A, ATP13A3, CCDC157, TNNC1, SH3KBP1, MED1, SYT14, PSMD13, LGMN, JUP, KLF13, SLC25A5,
DENND10, OTOS, ANO8, TBC1D10B, SEC23IP, UBA1, ARPP19, ACSL1, SPOP, RASSF7, FKBP3, RPS10, WDR54, SECISBP2, POLR1G, ADGRL2, DHRS7B, PSMA4, SCAMP4, YPEL1, METTL3, IL12RB2, KCTD5, SYS1, CAMK2B,
TOMM7, NLRC3, KISS1R, ADCY7, ENDOD1, ASPH, SPRED2, LMLN, GARNL3, VCP, TSEN54, FAM133B, MTA1, ATP11B, BCL7C, CTDP1, MTHFD2, SLC33A2, SC5D, TTPAL, ANKLE2, SLC6A4, TSEN15, TMEM80, FAM111A,
LCN12, MTMR1, MKNK2, PWWP2B, NRIP1, HMGXB3, H4C12, KIF3A, OPA1, GFI1, ACIN1, GARIN1B, ATG5, POLR1F, SH3GLB1, MAP2K2, ARHGAP39, APH1A, SLC35B4, ZDHHC3, FOS, CIMAP1A, VPS37B, ZBTB41, CRIPTO,
CCDC9, PACSIN1, SDHAF1, PTBP2, SLPI, CASP8, FAM3A, SPRY4, ABHD5, ARCN1, TKT, GLT8D2, MAPK7, PIK3IP1, SIRAL1, ANKRD13D, MRS2, GOLGA1, PKP4, ADORA3, SPHK1, ABR, LTC4S, MRPS16, FHOD1,
MARK3, PPA2, USF2, ARAP1, COX4I1, SYDE2, FUBP1, GNAI2, WNT3A, ISG20, ABHD6, MICALL1, RMDN1, WDR1, CSF2RA, TRAPPC2L, UGGT1, DDX51, REEP3, KAT7, KREMEN1, WNT9A, SP2, MIR190B, KCNK12,
CSF2RB, DNAJC5G, POLR1E, CD3E, ADAT3, FRRS1, PHETA1, TSEN2, GCHFR, GMIP, RPL7A, RCC2, PIH1D1, ALDH3B1, WDR35, DNAJC5B, MTCH1, ARHGAP12, USP30, BNIP2, AGFG2, LSM14B, OGFOD2, PARN, KSR2,
ARMC9, TNFSF9, NAAA, HPS6, MRI1, DAO, H2BC4, TSPAN13, COX19, HSPA8, GMEB2, DCAF1, HNRNPR, NDRG3, SAMD10, SLC16A6, SNX32, FRMD4A, BFAR, KLF2, NT5C2, BATF, RPS17, ARID4A, H1-2,
PCMTD2, ZCCHC9, YIF1A, WDFY3, MED6, AQP9, F10, NSA2, TNPO1, MPST, PDE4A, MNDA, TRPM4, CAPN7, OGFRL1, IQGAP2, CCDC88C, YJU2, SNORD1C, STAT2, LRP8, SCFD2, ACBD3, ORAI2, PARP16,
USE1, LAPTM5, ANAPC11, JADE1, MYCN, ITGA9, SLC26A11, SNRPB2, ATMIN, SLC4A1, POFUT2, SLC43A2, GK5, INTS10, FCGRT, ALAD, ALDH16A1, DMRTC2, IL2RG, PUM1, PTPN7, MRPS6, EXOSC7, CYB5R3, NME4,
ESRP2, MAP4K4, RAB13, IQCC, ATP6V0D1, UBE2O, MCM3, PIGM, NCAPH2, IYD, DGKZ, FBXL13, ZCCHC10, TUBGCP3, VPS72, ROMO1, MYO18A, DEFB130A, BCL2L11, CIB3, MBNL1, UBE2E3, MRPL30, XK, IPO9,
GSTZ1, MSH6, EZR, HEBP1, TEKT3, SAP30, ATP6V0B, ITGB7, RASAL1, SMPD4, LRRC40, NAT9, CSF1, PPP1R3E, CALHM2, ARHGAP27, KLHDC8A, YTHDC2, MRPL10, GCNT3, SGSH, LPXN, B3GALT6, ATP2A3, EDC4,
DNLZ, ENOX2, ZC3H4, VAT1, ARPC3, CCDC92, ADPGK, BRF1, SSH3, MZT1, EPHA1, DLG5, PHTF1, STN1, SLC27A2, PIGG, CDC42SE2, EGR1, LIPE, DFFA, BRMS1, GLE1, NR4A2, NFKBID, NXNL1,
CIAO2B, SPATA24, TMEM87A, H2AZ1, PPP1R16B, LENG9, TNNI3K, C1GALT1, PSMG1, KDM7A, CBX2, AEBP2, CREM, PEX14, MIR142, TRAPPC4, TRAPPC10, ENO1, EIF4B, SHISAL2B, DNAI4
